Organism: Homo sapiens
Source: DSigDB
Evidence: ChEMBL activity

Targets (12):
- BAZ2B (bromodomain adjacent to zinc finger domain 2B): Potency 31622.8 nM
- CYP1A2 (cytochrome P450 family 1 subfamily A member 2)
- CYP2C19 (cytochrome P450 family 2 subfamily C member 19): AC50 2511.89 nM; Potency 2511.9 nM
- CYP2C9 (cytochrome P450 family 2 subfamily C member 9)
- CYP2D6 (cytochrome P450 family 2 subfamily D member 6 (gene/pseudogene))
- CYP3A4 (cytochrome P450 family 3 subfamily A member 4): AC50 10000.0 nM; Potency 10000.0 nM
- EHMT2 (euchromatic histone lysine methyltransferase 2): Potency 1584.9 nM; Potency 1412.5 nM
- HPGD (15-hydroxyprostaglandin dehydrogenase): Potency 28183.8 nM
- KDM4A (lysine demethylase 4A): Potency 28183.8 nM
- KDM4E (lysine demethylase 4E): Potency 11220.2 nM; Potency 25118.9 nM
- MAPT (microtubule associated protein tau): Potency 31622.8 nM; Potency 22387.2 nM
- MCL1 (MCL1 apoptosis regulator, BCL2 family member): IC50 3144.81 nM

Compound: omeprazole
